# lipid tube assembly

Organism: Drosophila melanogaster
Source: Gene Ontology annotations
Aspect: biological process
Evidence codes: IMP mutant phenotype

The aggregation, arrangement and bonding together of a set of macromolecules to form a macromolecular complex that contains a tube of lipid surrounded by a protein coat involved in membrane shaping of vesicle membranes as they fuse or undergo fission.

Genes annotated directly (1):
- Amph (Amphiphysin): involved in, IMP PMID:14645856

Identifier: GO:0060988
Synonyms: lipid tubulation
Parent terms: is a protein-lipid complex assembly
